Organism: Xenopus laevis
Source: Gene Ontology annotations
Aspect: biological process
Evidence codes: ISS sequence or structural similarity

Genes annotated directly (3):
- agr2.L (anterior gradient 2, protein disulphide isomerase family member L homeolog): acts upstream of or within, ISS
- agr2.S (anterior gradient 2, protein disulphide isomerase family member S homeolog): acts upstream of or within, ISS
- ndnf.L (neuron-derived neurotrophic factor L homeolog): acts upstream of or within, ISS

GO term: positive regulation of cell-substrate adhesion
Any process that increases the frequency, rate or extent of cell-substrate adhesion. Cell-substrate adhesion is the attachment of a cell to the underlying substrate via adhesion molecules.
Identifier: GO:0010811
Parent terms: is a regulation of cell-substrate adhesion; is a positive regulation of cell adhesion
Regulates: positively regulates cell-substrate adhesion
